Organism: Homo sapiens
Source: ChEA3 tissue library, colon
Content: genes co-expressed with the factor in samples of this tissue

Co-expressed genes (300):
ABI3 PTGER2 RP11-599B13.6 TYROBP TIMM10B HGH1 TMEM11 LEMD3 RP5-862P8.3 SPSB1 WDR48 BLNK PIP4P2 KRTCAP2 RABAC1 THY1 ARV1 ATG5 PRRT3 RP11-1021N1.1 PMS2P7 SIK3 TPM3P1 ATP5PO ATP6V1G1
OCEL1 ACBD3 P2RY6 PRR34 TM9SF1 FCER1G AGK MAIP1 DHRSX IGKV1-33 TMEM131L HSD17B1 CXCR3 SPIN2B IL15RA LTC4S HEATR3 MRPS6 CRBN RWDD3 BOLA2B FDX1 P2RY10 SPDEF SPTSSA
MED31 ACOX3 DEDD RBM42 SLC66A3 ZSWIM4 RNF181 METTL25 RAB19 PLSCR1 THAP7 CHMP2B U2AF1 HSD17B10 DHRS7B CASP9 CCL2 DPP3 VRK3 WDR20 CIDECP1 CLEC3B MGST2 SRPRA IGKV1-12
RRAS MED29 CIAPIN1 COMMD5 PRMT7 ZXDA NOG PDCL C8orf88 TMEM238L GEMIN7 POLE4 GAPDHP2 COMMD3-BMI1 MED30 IFI27L2 POLD4 NOXO1 NDUFB2 SLC25A38 IMP3 DEGS2 CD58 SSBP2 CKLF
GAPDHP63 IKBKB CSTF1 SLC38A12 TSPO PLA2G10 IGKV6D-21 IGKV1D-17 IGHMBP2 MPC1 POLR3GL SMIM22 ZNF771 CCL8 XXBAC-BPG181M17.5 TMEM126A IL9R GGT5 TMA16 AIF1 CTSC TEFM CLVS1 MARK2 FAM120AOS
TMEM25 BOLA2 ATP6V1F SCFD1 EFNA4 HMGN3 SIGIRR MEF2D DHRS7 RBM45 ING2 KRT84 ERICH1 CYP39A1 PCSK1N COX17 SENP8 C5orf15 IGKV3D-15 FMOD PMS2P4 FOXS1 LAMTOR1 NCK1 AGTRAP
GAPDHP40 IGKV1-39 NCBP2AS2 TECR RP11-16L9.1 PRIMPOL C15orf61 IGKV3D-7 TANGO2 SSR3 LRRC47 MFSD6L NUDT8 RBKS MRPL32 IL2RG IGKV1-9 APOBEC3D SNAP23P1 TAB1 LSM2 IL31RA ALKBH3 MDK MS4A4A
TLDC2 UQCR10 HCFC1R1 PABPN1 UNK TMEM185A RPL36AL CCL7 DNAJB6 EPDR1 LTA TMPRSS4 AC096664.1 BCKDHA ZDHHC13 SERPINB8 SRD5A3 IL32 SMPDL3A SP2 DYNLT2B CH17-270A2.2 IGKV1-8 SLC35E4 PPIB
GSTP1 BCL2L2-PABPN1 CDK2AP2 LMBRD1 FAAH PTGS1 GOLGA2P10 TMX2-CTNND1 LXN RCE1 LHPP ZNF209P KRT8P43 CIB1 TNFSF10 RAB7B CTD-2006C1.13 NDUFB4P1 KIAA0513 ZDHHC4 ANXA2P2 CREB3L4 BTD IFIH1 CCDC107
C11orf24 WDFY1 TMED9 RABL3 RP11-91K8.4 SMIM11B NDUFA12 RXRG TREX1 KLHL32 MAGEH1 LGMN C16orf89 RNF121 COX16 TMEM92 PCDH19 HCG4P7 IGLV3-27 NDRG2 IER3IP1 CH507-42P11.1 RPS15AP6 LRPAP1 ELOB
EIF1 ANKRD39 PCMT1 GFOD1 OCIAD2 IGKV2D-30 ACTL10 ZBTB49 PIGBOS1 R3HCC1L NDUFC1 SMUG1 AC006509.7 FAM117A ADPGK TTC7A CISD1 SHPK THAP3 PLEKHB1 CTD-2370N5.3 FXYD1 RAB11B SELENOM RPL7P59
DPAGT1 MICOS13 MESD MRPS18C ELMO3 RTN1 PPIC SELENOS KRT18P31 SNAPC5 POLR2L MTCO1P15 SOX30 RP5-878I13.1 SPATC1L TCN2 TPST2 NRSN2 GIMAP1 VPS37B SUPT5H TAPBPL WNT1 C1orf122 TZMP1

Transcription factor: HIC1 (HIC ZBTB transcriptional repressor 1)
